GO term: FACT complex
Species: Mus musculus
Database: Gene Ontology annotations
Description: A histone chaperone complex that facilitates nucleosome disassembly and reassembly upon DNA or RNA polymerase passage.
Identifier: GO:0035101
Synonyms: Facilitates chromatin transcription complex
Parent terms: is a transcription elongation factor complex; part of chromatin
Aspect: cellular component
Evidence codes: IBA biological aspect of ancestor; IEA electronic annotation; ISO sequence orthology; ISS sequence or structural similarity

Genes annotated directly (4):
- Mms22l (MMS22-like, DNA repair protein): colocalizes with, ISS; IEA; ISO
- Ssrp1 (structure specific recognition protein 1): part of, IBA; IEA; ISO
- Supt16 (SPT16, facilitates chromatin remodeling subunit): part of, IEA; IBA; ISO
- Tonsl (tonsoku-like, DNA repair protein): colocalizes with, ISS; ISO
